# Kif21a

Organism: Mus musculus
Source: miEAA, miRTarBase mature

microRNAs (8):
mmu-miR-129-5p, mmu-miR-136-5p, mmu-miR-17-5p, mmu-miR-19b-3p, mmu-miR-301b-3p, mmu-miR-30e-5p, mmu-miR-362-5p, mmu-miR-9-5p
